Organism: Mus musculus
Source: CellMarker 2.0
Tissue: Hypothalamus
Condition: normal

Marker genes (1):
- Slc17a6 (solute carrier family 17 (sodium-dependent inorganic phosphate cotransporter), member 6): experiment (PMID 33685491)

Cell type: Excitatory neuron(Ex), Hypothalamus
Cell Ontology: CL:0008030
Papers: Giotto: a toolbox for integrative analysis and visualization of spatial expression data. Genome biology 2021 (PMID 33685491)
